Organism: Drosophila melanogaster
Source: TransmiR v3, ChIP-seq

Level 1: binding at a predicted promoter (1):
dme-mir-10404

Transcription factor: Hrb27C (Heterogeneous nuclear ribonucleoprotein at 27C)
